Organism: Bos taurus
Source: Gene Ontology annotations
Aspect: biological process
Evidence codes: IEA electronic annotation

Genes annotated directly (1):
- SALL1 (spalt like transcription factor 1): involved in, IEA

GO term: olfactory bulb mitral cell layer development
The progression of the olfactory bulb mitral cell layer over time from its initial formation until its mature state. The mitral cell layer is composed of pyramidal neurons whose cell bodies are located between the granule cell layer and the plexiform layer.
Identifier: GO:0061034
Parent terms: is a animal gross anatomical part developmental process; part of olfactory bulb development
